# cellular response to arsenic-containing substance

Organism: Saccharomyces cerevisiae S288C
Source: Gene Ontology annotations
Aspect: biological process
Evidence codes: HMP high-throughput mutant phenotype; IDA direct assay; IGI genetic interaction; IMP mutant phenotype

Any process that results in a change in state or activity of a cell (in terms of movement, secretion, enzyme production, gene expression, etc.) as a result of an arsenic stimulus from compounds containing arsenic, including arsenates, arsenites, and arsenides.

Genes annotated directly (6):
- MSN2 (stress-responsive transcriptional activator MSN2): involved in, IGI with MSN4 PMID:10652100; IGI with MSN4 PMID:19073887
- MSN4 (stress-responsive transcriptional activator MSN4): involved in, IGI with MSN2 PMID:10652100; IGI with MSN2 PMID:19073887
- TMC1 (Tmc1p): involved in, IMP PMID:24297164; IDA PMID:27226598
- CUZ1 (Cuz1p): involved in, IGI with RPN4 PMID:24297164; IMP PMID:24297164
- RPN4 (stress-regulated transcription factor RPN4): involved in, HMP PMID:15575969; IMP PMID:27226598
- ARR1 (Arr1p): involved in, IGI with YAP1 PMID:11527213; IMP PMID:11527213; IGI with YAP1 PMID:14978214; IMP PMID:15147884; 2 more

Identifier: GO:0071243
Synonyms: cellular response to arsenic
Parent terms: is a response to arsenic-containing substance; is a cellular response to chemical stimulus
Child terms with annotated genes: cellular response to arsenite ion (1)
